voltage-gated sodium channel activity
Drosophila melanogaster, Gene Ontology annotations

Enables the transmembrane transfer of a sodium ion by a voltage-gated channel. A voltage-gated channel is a channel whose open state is dependent on the voltage across the membrane in which it is embedded.

Identifier: GO:0005248
Synonyms: voltage gated sodium channel activity; voltage-dependent sodium channel activity; voltage-gated sodium ion channel activity; voltage-sensitive sodium channel
Parent terms: is a sodium channel activity
Aspect: molecular function
Evidence codes: IBA biological aspect of ancestor; IDA direct assay; IEA electronic annotation; IMP mutant phenotype; ISS sequence or structural similarity; NAS non-traceable author statement; TAS traceable author statement

Genes annotated directly (4):
- para (paralytic): enables, IDA PMID:16263118; IDA PMID:16325765; IMP PMID:28326013; IDA PMID:7553842; 2 more
- Ca-alpha1T (Ca[2+]-channel protein alpha[[1]] subunit T): enables, IBA
- NaCP60E (Na channel protein 60E): enables, NAS PMID:10798390; ISS; IEA; IBA
- tipE (temperature-induced paralytic E): enables, TAS PMID:10798390
